GO term: cis-Golgi network
Species: Saccharomyces cerevisiae S288C
Database: Gene Ontology annotations
Description: The network of interconnected tubular and cisternal structures located at the convex side of the Golgi apparatus, which abuts the endoplasmic reticulum.
Identifier: GO:0005801
Synonyms: cis Golgi network
Parent terms: is a intracellular membrane-bounded organelle; part of Golgi apparatus
Child terms with annotated genes: cis-Golgi network membrane (5)
Aspect: cellular component
Evidence codes: IBA biological aspect of ancestor; IDA direct assay; IEA electronic annotation; IMP mutant phenotype; IPI physical interaction

Genes annotated directly (17):
- BUG1 (Bug1p): located in, IDA PMID:17261844; IPI with GRH1 PMID:17261844
- COG3 (Golgi transport complex subunit COG3): located in, IEA
- ERD2 (Erd2p): is active in, IBA
- GDT1 (putative ribosome biosynthesis protein GDT1): located in, IDA PMID:23569283
- GOS1 (Gos1p): located in, IEA
- GRH1 (Grh1p): located in, IDA PMID:17261844; IMP PMID:17261844
- GRX6 (glutathione-disulfide reductase GRX6): is active in, IBA | located in, IDA PMID:18400945; IEA
- GRX7 (glutathione-disulfide reductase GRX7): is active in, IBA | located in, IDA PMID:18400945; IEA
- MNN9 (mannosyltransferase complex subunit MNN9): located in, IDA PMID:9430634
- RIC1 (Ric1p): located in, IDA PMID:24924636
- SED5 (t-SNARE syntaxin): located in, IDA PMID:9725919
- SPF1 (ion-transporting P-type ATPase SPF1): located in, IDA PMID:11791712
- SVF1 (Svf1p): located in, IDA PMID:36897280
- TRS33 (Trs33p): is active in, IBA | located in, IDA PMID:19843283
- YMD8 (Ymd8p): is active in, IBA
- YPT1 (Rab family GTPase YPT1): located in, IDA PMID:26906739
- YPT6 (Rab family GTPase YPT6): located in, IDA PMID:24924636

Complexes and other annotated entities (2):
- alpha-1,6-mannosyltransferase complex, M-Pol I variant: located in, IDA PMID:9430634
- TRAPPI protein complex: located in, IDA PMID:11239471

Further genes annotated to more specific terms (2):
- BET3 (TRAPP complex core subunit BET3)
- YKT6 (palmitoyltransferase YKT6)
